4-Cumylphenol
Homo sapiens, DSigDB

Evidence: PubChem bioassay activity

Targets (7):
- PPARD (peroxisome proliferator activated receptor delta)
- ESR1 (estrogen receptor 1): Potency 0.6859 uM; Potency 1.0782 uM; Potency 1.7783 uM; Potency 3.1623 uM
- NFE2L2 (NFE2 like bZIP transcription factor 2): Ratio Potency (uM) 29.2447 uM; Ratio Potency (uM) 48.5577 uM
- NR3C1 (nuclear receptor subfamily 3 group C member 1): Potency 48.5711 uM; Potency 54.941 uM
- NR1I2 (nuclear receptor subfamily 1 group I member 2): Potency 11.2202 uM; Potency 39.8107 uM
- CYP19A1 (cytochrome P450 family 19 subfamily A member 1): Potency 30.3888 uM; Potency 30.6379 uM
- AR (androgen receptor): Potency 43.289 uM; Potency 48.5577 uM; Potency 48.9662 uM; Potency 54.0397 uM
